Organism: Xenopus tropicalis
Source: Gene Ontology annotations
Aspect: molecular function
Evidence codes: IBA biological aspect of ancestor; ISS sequence or structural similarity

Genes annotated directly (2):
- ndnf (neuron-derived neurotrophic factor): enables, ISS
- tgfbr3 (transforming growth factor beta receptor III): enables, IBA

Further genes annotated to more specific terms (34):
aplp1, aplp2, ccn3, nell2, ecm2.2, ccn5, ccn1, pglyrp1, slit2, nell1, slit3, prelp, ccn2, ccn4, ndnfl2, smoc1, lpl, app, ctgfl, lipi, ccn6, vegfb, impg2, ptn, pglyrp1l,
LOC100495411, thbs3, mdk, eva1c, lrpap1, ecm2, vegfa, ccn1l, slit1

GO term: glycosaminoglycan binding
Binding to a glycan (polysaccharide) containing a substantial proportion of aminomonosaccharide residues.
Identifier: GO:0005539
Parent terms: is a carbohydrate derivative binding
Child terms with annotated genes: heparin binding (33); peptidoglycan binding (2)
